GO term: histone H3K9 acetyltransferase activity
Species: Bos taurus
Database: Gene Ontology annotations
Description: Catalysis of the reaction: acetyl-CoA + histone H3 L-lysine (position 9) = CoA + histone H3 N6-acetyl-L-lysine (position 9).
Identifier: GO:0043992
Synonyms: histone acetylase activity (H3-K9 specific); histone acetyltransferase activity (H3-K9 specific); histone H3-K9 acetyltransferase activity; histone lysine N-acetyltransferase activity (H3-K9 specific)
Parent terms: is a histone H3 acetyltransferase activity
Aspect: molecular function
Evidence codes: IEA electronic annotation

Genes annotated directly (2):
- KAT2A (lysine acetyltransferase 2A): enables, IEA
- KAT2B (lysine acetyltransferase 2B): enables, IEA
